PKP4-AS1
Homo sapiens, Enrichr library lncHUB lncRNA Co-Expression

Set type: genes whose expression correlates most with the named gene across public RNA-seq samples
Resource: https://amp.pharm.mssm.edu/lnchub/

Genes (100):
ACVR1, AFF4, AKAP9, ALMS1, ANKRD17, ANKRD61, ARHGEF12, ARID2, ASH1L, ASXL2, ATAD2B, ATXN1L, BAZ2B, BDP1, BIRC6, BLTP1, BPTF, BTBD7, CCDC148, CPLANE1, CSNK1G1, DDI2, DLG1, DOCK1, ELOA3P,
EP300, FRK, GIGYF2, GPD2, H2BC14, HOOK1, INO80D, INTU, KANSL1L, KIF27, KMT2C, LRBA, MAP3K2, MBD5, MCM9, MED13, MTX3, MYO9A, NF1, NFAT5, NSD1, OCLM, OR8B4, PATJ, PHC3,
PKP4, PRR14L, QSER1, RBM12B, RGPD4, RGPD5, RGPD6, RGPD8, RNF111, RPGRIP1L, SAMD12, SCAF11, SCAF8, SHPRH, SLC35F5, SLC60A2, SMG1, SPICE1, STRN, STXBP4, SYNE2, TAF1L, TAS2R13, TAS2R19, TAS2R20,
TAS2R30, TAS2R31, TAS2R50, TRIP11, TRIP12, TULP4, TYW5, UBN2, UBXN7, USF3, USP34, VPS13B, WDFY3, WDPCP, ZBED6, ZNF124, ZNF148, ZNF236, ZNF292, ZNF33A, ZNF407, ZNF460, ZNF611, ZNF805, ZNF81
